# 3-methylglutaconic aciduria type 5

Organism: Saccharomyces cerevisiae S288C
Source: Alliance of Genome Resources disease annotations
Evidence codes: IEA electronic annotation

A 3-methylglutaconic aciduria that has material basis in homozygous mutation in the DNAJC19 gene on chromosome 3q26.33.

Associated genes (2):
- MDJ2 (Mdj2p): implicated via orthology, IEA based on DNAJC19 (Hsa)
- PAM18 (Pam18p): implicated via orthology, IEA based on DNAJC19 (Hsa)

Identifier: DOID:0110000
Synonyms: 3-methylglutaconic aciduria type V; DCMA; DCMA syndrome; dilated cardiomyopathy with ataxia; DNAJC19-related condition; DNAJC19-RELATED DISORDERS
Parent terms: is a autosomal recessive disease; is a cerebellar ataxia; is a 3-methylglutaconic aciduria; is a dilated cardiomyopathy
